Organism: Gallus gallus
Source: Gene Ontology annotations
Aspect: molecular function
Evidence codes: IBA biological aspect of ancestor; IEA electronic annotation; ISS sequence or structural similarity

Genes annotated directly (2):
- DCT: enables, IEA; IBA
- MIF (macrophage migration inhibitory factor): enables, IEA; ISS

GO term: dopachrome isomerase activity
Catalysis of the reaction: L-dopachrome = 5,6-dihydroxyindole-2-carboxylate.
Identifier: GO:0004167
Synonyms: dopachrome delta-isomerase activity
Parent terms: is a intramolecular oxidoreductase activity, transposing C=C bonds
